# miR-450-5p (seed UUUGCGA)

Organism: Homo sapiens
Source: TargetScanHuman 8.0
Method: default predictions from seed matches in 3' UTRs; a lower score predicts stronger repression

Members: hsa-miR-450a-5p UUUUGCGAUGUGUUCCUAAUAU

Cumulative weighted context++ score -0.4 or lower (2):
- DUSP10 (dual specificity phosphatase 10)
- LITAF (lipopolysaccharide induced TNF factor)

Score from -0.4 to -0.2 (6):
- KANSL1 (KAT8 regulatory NSL complex subunit 1)
- CREB1 (cAMP responsive element binding protein 1)
- GDNF (glial cell derived neurotrophic factor)
- AMD1 (adenosylmethionine decarboxylase 1)
- IGLON5 (IgLON family member 5)
- GNA13 (G protein subunit alpha 13)

Score weaker than -0.2, or not scored (2):
ZNF385A, SMTNL2
